microRNA set: CDK19
Species: Homo sapiens
Database: miEAA, NPInter mature

microRNAs (49):
hsa-miR-105-3p, hsa-miR-1303, hsa-miR-141-3p, hsa-miR-155-3p, hsa-miR-1910-5p, hsa-miR-200a-5p, hsa-miR-2110, hsa-miR-2115-3p, hsa-miR-214-3p, hsa-miR-219a-5p, hsa-miR-221-3p, hsa-miR-224-3p, hsa-miR-299-3p, hsa-miR-302a-3p, hsa-miR-302b-3p, hsa-miR-302c-3p, hsa-miR-302d-3p, hsa-miR-302e, hsa-miR-30c-1-3p, hsa-miR-3136-5p, hsa-miR-3139, hsa-miR-3143, hsa-miR-3179, hsa-miR-3202, hsa-miR-342-3p,
hsa-miR-34b-3p, hsa-miR-361-3p, hsa-miR-369-3p, hsa-miR-372-3p, hsa-miR-373-3p, hsa-miR-374a-3p, hsa-miR-374b-3p, hsa-miR-383-5p, hsa-miR-425-5p, hsa-miR-4311, hsa-miR-449c-3p, hsa-miR-494-3p, hsa-miR-502-3p, hsa-miR-512-3p, hsa-miR-513b-5p, hsa-miR-520a-3p, hsa-miR-520b-3p, hsa-miR-520c-3p, hsa-miR-520d-3p, hsa-miR-520e-3p, hsa-miR-548m, hsa-miR-548v, hsa-miR-622, hsa-miR-761
